Organism: Homo sapiens
Source: miEAA, miRWalk GO mature

microRNAs (103):
hsa-miR-375-3p, hsa-miR-744-5p, hsa-miR-133b, hsa-miR-185-5p, hsa-miR-103a-3p, hsa-miR-214-3p, hsa-miR-940, hsa-miR-122-5p, hsa-miR-30b-5p, hsa-miR-877-3p, hsa-miR-18a-5p, hsa-miR-769-3p, hsa-miR-128-3p, hsa-miR-23a-3p, hsa-miR-183-5p, hsa-miR-296-5p, hsa-miR-92a-3p, hsa-miR-224-5p, hsa-miR-221-3p, hsa-miR-106a-5p, hsa-miR-27a-3p, hsa-miR-155-5p, hsa-miR-181a-5p, hsa-miR-133a-3p, hsa-miR-193b-3p,
hsa-miR-206, hsa-miR-1226-3p, hsa-miR-148b-3p, hsa-let-7e-5p, hsa-miR-204-5p, hsa-let-7b-5p, hsa-miR-1-3p, hsa-miR-218-5p, hsa-miR-181c-5p, hsa-miR-7-5p, hsa-miR-24-3p, hsa-miR-296-3p, hsa-miR-132-3p, hsa-let-7a-5p, hsa-miR-215-5p, hsa-miR-22-3p, hsa-miR-106b-5p, hsa-miR-1260b, hsa-miR-100-5p, hsa-miR-93-5p, hsa-miR-222-3p, hsa-miR-377-3p, hsa-miR-148a-3p, hsa-miR-615-3p, hsa-miR-196a-5p,
hsa-miR-197-3p, hsa-miR-92b-3p, hsa-miR-30a-5p, hsa-miR-29c-3p, hsa-let-7f-5p, hsa-miR-34a-5p, hsa-miR-27b-3p, hsa-miR-1301-3p, hsa-miR-630, hsa-miR-29b-3p, hsa-miR-30c-5p, hsa-miR-338-3p, hsa-miR-335-5p, hsa-miR-320c, hsa-miR-545-3p, hsa-miR-101-3p, hsa-miR-138-5p, hsa-miR-210-3p, hsa-miR-145-5p, hsa-miR-190a-5p, hsa-miR-9-5p, hsa-miR-182-5p, hsa-miR-18a-3p, hsa-miR-331-3p, hsa-miR-26b-5p,
hsa-miR-324-5p, hsa-miR-421, hsa-miR-361-3p, hsa-miR-181b-5p, hsa-miR-378a-3p, hsa-miR-16-5p, hsa-miR-124-3p, hsa-miR-320a-3p, hsa-miR-25-3p, hsa-miR-98-5p, hsa-miR-99b-3p, hsa-miR-125b-5p, hsa-miR-23b-3p, hsa-miR-21-5p, hsa-miR-29a-3p, hsa-miR-1296-5p, hsa-miR-484, hsa-miR-10a-5p, hsa-miR-203a-3p, hsa-miR-590-3p, hsa-miR-30d-5p, hsa-miR-324-3p, hsa-miR-192-5p, hsa-miR-424-5p, hsa-miR-562,
hsa-miR-1180-3p, hsa-miR-143-3p, hsa-miR-328-3p

microRNA set: GO0007605 sensory perception of sound
